# Vascular degeneration

Organism: Homo sapiens
Source: Enrichr library DisGeNET
Set type: genes associated with a disease
Resource: https://www.disgenet.org

Genes (9):
NANOS3 EDN1 ARG2 FLT1 ASPH NOTCH3 NOS3 TP53 APP
